Disease: Autoimmune Lymphoproliferative Syndrome, Type IA
Species: Rattus norvegicus
Database: Rat Genome Database disease ontology annotations
Identifier: DOID:9005144
Synonyms: ALPS1A; Autoimmune lymphoproliferative syndrome, type 1a
Parent terms: is a autoimmune lymphoproliferative syndrome
Evidence codes: ISO sequence orthology

Genes annotated directly (1):
- Fas (Fas cell surface death receptor): ISO from ClinVar PMID:10090885
